Gene list: TG(18:1(11Z)/22:4(7Z,10Z,13Z,16Z)/20:1(11Z))
Species: Homo sapiens
Database: Harmonizome dataset HMDB Metabolites of Enzymes
Link: http://www.hmdb.ca/metabolites/HMDB49515
Set type: metabolite
Association: protein-metabolite associations by manual literature curation
Measurement: association by literature curation

Genes (34):
APOA1, APOA4, APOA5, APOB, APOC3, APOE, CD36, CEL, CES1, CETP, CPT1A, CPT1B, CPT2, DGAT1, DGAT2, LIPA, LIPC, LIPE, LIPF, LIPG, LPL, MGLL, MOGAT1, MOGAT2, MOGAT3,
MTTP, P4HB, PLB1, PNLIP, PNLIPRP1, PNLIPRP2, PNPLA3, PNPLA4, SLC27A1
